# cytoplasmic side of plasma membrane

Organism: Gallus gallus
Source: Gene Ontology annotations
Aspect: cellular component
Evidence codes: IBA biological aspect of ancestor; IEA electronic annotation; ISS sequence or structural similarity

The leaflet of the plasma membrane that faces the cytoplasm, including any protein embedded in, attached to, or peripherally associated with it.

Genes annotated directly (6):
- CYLD (CYLD lysine 63 deubiquitinase): colocalizes with, IEA
- FARP1 (FERM, ARH/RhoGEF and pleckstrin domain protein 1): located in, ISS
- GNAI1 (G protein subunit alpha i1): located in, IEA; ISS
- GNAI2 (G protein subunit alpha i2): located in, ISS; IEA
- KCNAB1 (potassium voltage-gated channel subfamily A member regulatory beta subunit 1): located in, ISS
- LITAF (lipopolysaccharide induced TNF factor): located in, ISS

Genes annotated directly: located in, IEA (40):
ACP1, ANK1, ASPSCR1, ATP2C2, BAIAP2, CDH1, CYTH1, DLG1, ESYT3, FER, FERMT2, FES, GNAI3, HCK, HTRA2, IQCE, LDLRAP1, LOC107050760, MYH10, MYH9, NCF1C, NPHS2, OSBPL2, PGM5, PLCD3,
PLCD4, PRMT1, PTEN, PTPN22, PTPN7, RAB21, RACGAP1, RASA3, S100A6, SLC4A1, SNX18, SNX5, SYAP1, TH, TRAF2

Genes annotated directly: is active in, IBA (15):
A0A8V0YAN8 CHMP4B CHMP4C CHMP7 GM2A RGS13 RGS16 RGS17 RGS18 RGS19 RGS20 RGS4 RGS5 RGS8 SAMD10

Genes annotated directly: is active in, IBA | located in, IEA (7):
AJAP1, PTPN3, PTPN4, RGS1, STAC, TRAF5, TRAF6

Genes annotated directly: is active in, IEA (11):
- SOCS3 (suppressor of cytokine signaling 3)
- CGAS (cyclic GMP-AMP synthase)
- JAK2 (Janus kinase 2)
- PITPNM2 (phosphatidylinositol transfer protein membrane associated 2)
- JAK1 (Janus kinase 1)
- KAT2A (lysine acetyltransferase 2A)
- GNA13 (G protein subunit alpha 13)
- GNAL (G protein subunit alpha L)
- MYO1F (myosin IF)
- GNA12 (G protein subunit alpha 12)
- PLCD1 (phospholipase C delta 1)

Further genes annotated to more specific terms (27):
- C2CD2L (C2CD2 like)
- GNA11 (G protein subunit alpha 11)
- GNA14 (G protein subunit alpha 14)
- GNAO1 (G protein subunit alpha o1)
- GNAQ (G protein subunit alpha q)
- GNAS (GNAS complex locus)
- GNAT1 (G protein subunit alpha transducin 1)
- GNAT2 (G protein subunit alpha transducin 2)
- GNAT3 (G protein subunit alpha transducin 3)
- GNAZ (G protein subunit alpha z)
- GNB1 (G protein subunit beta 1)
- GNB3 (G protein subunit beta 3)
- GNB4 (G protein subunit beta 4)
- GNB5 (G protein subunit beta 5)
- GNG10 (G protein subunit gamma 10)
- GNG11 (G protein subunit gamma 11)
- GNG12 (G protein subunit gamma 12)
- GNG13 (G protein subunit gamma 13)
- GNG2 (G protein subunit gamma 2)
- GNG4 (G protein subunit gamma 4)
- GNG5 (G protein subunit gamma 5)
- GNG7 (G protein subunit gamma 7)
- GNGT2 (G protein subunit gamma transducin 2)
- JAK3 (Janus kinase 3)
- MYD88 (MYD88 innate immune signal transduction adaptor)
- TGM3 (transglutaminase 3)
- TIRAP (TIR domain containing adaptor protein)

Identifier: GO:0009898
Synonyms: internal leaflet of plasma membrane; internal side of plasma membrane
Parent terms: is a cytoplasmic side of membrane; part of plasma membrane
Child terms with annotated genes: extrinsic component of cytoplasmic side of plasma membrane (34); cytoplasmic side of apical plasma membrane (1)
